# episodic ataxia type 1

Organism: Xenopus tropicalis
Source: Alliance of Genome Resources disease annotations
Evidence codes: IEA electronic annotation

An episodic ataxia that is characterized by periodic ataxia and frequent myokymic discharges, and has material basis in autosomal dominant inheritance of mutation in the potassium channel gene KCNA1.

Associated genes (8):
- kcna10 (potassium channel, voltage gated shaker related subfamily A, member 10): implicated via orthology, IEA based on Sh (Dme)
- kcna5 (potassium channel, voltage gated shaker related subfamily A, member 5): implicated via orthology, IEA based on Sh (Dme)
- kcna2 (potassium channel, voltage gated shaker related subfamily A, member 2): implicated via orthology, IEA based on Sh (Dme)
- kcna7 (potassium channel, voltage gated shaker related subfamily A, member 7): implicated via orthology, IEA based on Sh (Dme)
- kcna1 (potassium channel, voltage gated shaker related subfamily A, member 1): implicated via orthology, IEA based on KCNA1 (Hsa), Kcna1 (Mmu), Kcna1 (Rno), Sh (Dme)
- kcna3 (potassium channel, voltage gated shaker related subfamily A, member 3): implicated via orthology, IEA based on Sh (Dme)
- kcna4 (potassium voltage-gated channel subfamily A member 4): implicated via orthology, IEA based on Sh (Dme)
- kcna6 (potassium channel, voltage gated shaker related subfamily A, member 6): implicated via orthology, IEA based on Sh (Dme)

Identifier: DOID:0050989
Synonyms: AEM; AEMK; EA1; EAM; episodic ataxia with myokymia; hereditary paroxysmal ataxia with neuromyotonia
Parent terms: is a Myokymia; is a episodic ataxia
